MP_MYOSITIS
Mus musculus, MSigDB 2026.2.Mm, Mammalian Phenotype Ontology

inflammation of muscle; local accumulation of fluid, plasma proteins, and leukocytes in muscle

Exact source: MP:0004510

Members (25):
Cd59a, Socs1, Myh4, Sgcg, Dmd, Scn3b, Sgcb, Stim1, Ttn, Dysf, Lpo, Pacsin3, Tgfb1, Lama2, Trex1, Itgb3, Rela, Relb, App, Pax7, Cebpb, Sh3bp2, Col13a1, Large1, Syt7
